PC-MYB1 binding targets (part 2 of 2)
Arabidopsis thaliana, Plant Cistrome DAP-seq (O'Malley et al. 2016)

Family: MYB
Product: Homeodomain-like protein
GEO sample: GSM1925442
Assay: DAP-seq on native, methylated leaf genomic DNA
Peaks: 10254
Target rule: peak summit from 1,000 bp upstream to 200 bp downstream of the gene start

Genes with a peak near their start, continued:
AT1G11175, AT3G45950, HLECRK, AT3G59650, AT4G38980, AT5G59990, HTA2, CLPS5, AT5G15500, BGLU29, AT5G52780, RIP4, AT3G21330, IQD14, AT5G55670, AT4G25707, AT3G44870, AT5G04270, CYP96A3, AT2G26340, AT5G12880, AGL66, AT3G44850, TOC132, AT1G27030,
WOX14, AT3G52030, FBH1, AT4G29360, AT5G50890, AT3G50520, AT3G15800, CSP41A, AT2G21260, AT2G37810, AT5G49525, AT5G16010, emb1644, ABCB20, AT1G22110, CDC20.5, ATS3, AT1G23690, AT2G29880, AT2G43550, AT4G12917, AT3G05670, AT3G01185, ATL9, AT2G37420,
AT5G14770, AT2G25430, DEG11, UCC1, ATRAD17, AT5G01420, AT1G05170, AT2G28140, AT1G44760, PRF4, AT3G50505, AT2G45135, MDP40, AT1G20300, AT1G53340, AT2G24970, CMPG1, AT5G08450, AT1G02270, ARR11, ATMPK13, EIN2, AT2G20250, RAB18, AT2G07180,
AT2G22821, 3xHMG-box1, IAA5, AT3G12835, AT2G05330, AT2G34140, AT4G39630, AT5G51610, PAB7, AT5G18990, AT3G15280, CYP702A2, ASY1, AT1G79470, AT4G34450, HIR1, CK1, AT5G40570, CYP706A6, AT5G17280, AT2G14045, TTA1, AT3G60680, AT2G31432, AT5G09430,
AT4G29600, AT1G72141, XND1, AT5G03110, AT1G26620, AT2G05420, AT1G55690, HSP60-3A, MKK7, AT3G53040, AT3G10790, CYP76C3, EMB140, AT5G02940, AT5G03345, AT3G44710, AMY2, AT1G53950, AT3G04350, AT5G59845, CNGC13, AT2G19920, RID3, AT3G13335, AT2G22610,
AT1G16630, AT4G11175, MYB30, AT5G64910, AT4G25790, OFP7, HVA22G, AT2G39500, AT1G05220, PEX11C, AT3G51720, MIR169n, AT5G61620, AT5G40050, NAC003, AT1G04680, AT2G21700, AT4G33625, AT1G71910, ATN, MIR167d, AT5G66330, CLE5, RRP41, AT1G06070,
LON2, AT3G57110, PIP2;8, SYNC1, AT4G21926, TOC33, AT4G23680, CKX7, AT5G54410, AT1G62981, SCL1, MIR395a, AT4G11213, AT5G47700, PRR9, AT1G20470, AT1G53930, SMT1, AT1G32570, ATCS, AT2G43540, AGL14, SCRL24, SAG21, AT5G11027,
PHS1, AT5G55830, AT4G30150, KCS5, AT2G39280, AT2G14846, AT1G07580, AT2G17070, AT3G62220, AT3G16070, AT5G10650, AT5G04670, OXA1, SWEET1, AT4G14805, DBE1, AT4G15810, SERK1, TBL22, AT2G21430, RAPTOR1, TI2, AT1G23230, UNE18, AT3G25400,
DOGT1, AT1G04880, S1P, AT5G63370, DGD1, RST1, AT3G13950, CPR1, PQL3, AT5G55220, AT4G38060, AT2G24460, AT4G16460, AT5G67120, AT5G59610, AT1G36060, SRF5, ARFB1B, AT5G40600, AT2G31810, AT5G59790, AT1G13550, PUP8, AT2G19050, MYB90,
MAP1B, AT2G43580, AT1G50691, AGD7, SIP2;1, AT3G51690, AT2G26695, APY1, AT4G02010, SCL30, CHX9, AT1G68110, AT2G01400, AT4G09060, PGP1, CDC20.1, AT1G49580, AT3G47830, AT5G14720, AT1G30080, AT4G16050, AT5G46310, AT4G02800, AT3G53330, IDD2,
AT3G58110, TPX2, AT1G72130, AT5G60945, ATL43, TRM24, JAZ5, AT5G42110, PUB45, RFO1, RMA1, AT5G65445, AT4G36970, AT4G32920, AT2G42975, ANT, AT4G32820, RAB8, GH9B7, ftsh9, PNT1, RS2Z32, NEF1, AT3G53070, MIR171c,
AT1G59835, AT2G05755, ftsh7, AT4G26010, NF-YB6, VPS35A, AT4G01730, AT2G46170, AT1G74570, VIP2, AT5G64780, AT5G65180, AT5G59395, GAD3, PAO4, SCAMP4, MSL4, AT5G38195, AT1G68490, CYP81D7, AT5G28910, AT1G06002, AT5G27550, BLH4, EB1a,
AT1G12960, AT5G01160, CDC48C, AT1G67570, PTB2, AT2G17020, AT1G02391, AT2G38370, CALS1, BIN4, AT1G14270, ATH9, DGK4, COR15B, AT3G04170, AT5G59970, AT2G04300, AT5G48190, AT1G61575, AT3G09405, AT1G66940, AT3G50350, AT5G64320, TGA1, AT4G04980,
AT4G36750, GNL2, AGL89, TCP3, AT5G48175, ROP9, EMB3129, MLO4, AT1G07660, AT4G02840, AGP20, AT3G51140, BPS2, CLUB, AT1G48280, AXS2, AT1G13780, AT1G45688, AT3G19310, AT2G14080, AT5G52770, AT2G22620, AT3G13594, TRM15, CYP76C7,
AT5G12420, AT4G02005, AT3G01830, AT2G25520, THI2.1, AT1G07190, GGH3, AT3G41979, AT5G25230, OXA1L, AT1G14890, YSL6, AT5G17262, AT2G45290, MIR398c, AT4G13370, SAC3B, CYP71B2, SEC10, AT5G19050, AT1G15140, AT3G26000, GLR2.1, AT1G18990, AT1G61090,
AT5G15510, AT1G76994, AT4G00895, TPS2, ARR15, RLP3, AT1G01310, AGL81, AT3G61389, GLR2.6, AT4G17940, AT3G02890, HB4, AT4G16500, AT2G38450, AT3G12590, CalS7, SAUR36, AT4G22240, AGP14, FTSZ1-1, AT1G19880, AT1G18390, AT5G11850, AT1G02575,
AT3G52390, AT2G28330, CPK33, CIL, SVL2, AT1G67910, AT3G21490, AT3G56810, AGL30, SBP1, AT3G62650, ECT10, AUL1, AT1G59570, MBR2, AT3G50730, MIR157a, FUT11, CYP81F3, AT2G36980, UMAMIT28, HA3, ABC4, AT1G64210, ABCB23,
IRT1, AT1G04590, AT2G32150, AT3G10310, AT3G04960, FBA2, HAK5, UBC35, AT3G04990, SSE1, AT1G11690, UVI4-LIKE, AT5G64790, MAKR6, KLCR2, AT5G08250, AT4G17000, AT1G12030, RNS1, WRKY39, HA2, YSL5, CYP94D1, AT1G29000, PUM11,
MIR837, ABCG29, AT3G14185, AT4G24480, AT1G66070, AT1G14780, AT3G51440, EC1.5, AT5G27730, DAR5, AT5G66370, UMAMIT40, AT3G19690, RL1, AUR1, AT5G24970, CIPK26, PGIP1, AT5G63180, AT1G64628, AT1G12380, AT5G07040, AT1G11010, AT1G77620, AT3G44050,
AT1G19970, RL4, MYB49, TBL32, AT1G59535, BGLU15, AT5G10235, AT5G25100, TOP3A, AT3G01820, LSF1, AT5G54930, MTK, AT1G72620, CPN20, AT4G23670, PES1, AT4G10845, AT3G04360, PERK9, AT5G38500, WUS, AT3G15518, RSH3, YSL4,
AT3G49450, AT2G41790, AT5G16250, MYB52, OCT2, MIOX4, AT1G75388, AT3G22100, AT1G62270, NOI, AT4G32610, SDD1, AT4G01780, RBP-DR1, AT4G35730, AT1G60010, VP2, AT5G49215, PEN2, DRP5A, AT5G24080, AT5G40790, AT5G05600, AT1G06630, AT1G51410,
APC10, AT4G20430, CYP86C1, AT1G34110, AT5G55520, AT3G01010, AT5G60680, AT4G17010, AT3G23270, AT3G56270, AT5G42760, HEXO2, AT4G05150, VGDH2, MYB76, MYB117, RGL1, iqd32, AT1G67035, CYP98A3, AT5G59930, TAS3, AT3G25950, AT5G59400, AT1G65150,
ABCG2, AT1G28160, AT1G30600, AT2G40095, AT1G73602, ZYP1b, CRN, RPA, AT5G05965, AT2G36140, AT4G14930, AT1G73810, BGLU44, RHD4, AT3G45940, AT3G20930, IDH-VI, AT2G25310, BSK10, AT1G64563, AT3G44100, AT1G67920, RABE1b, EDA11, AT2G09970,
SLP2, AT3G07080, AMY3, AT5G66607, LHCB4.3, ROPGEF7, ATS2, MIR827, AT3G06778, AT2G18200, AT1G14345, EDE1, AGL57, KTF1, GR-RBP6, CAB1, AT3G44450, AT2G34190, MC5, GRP14, AGD9, XLG3, AT1G79060, AT3G46280, AT5G55100,
SNAP33, AT3G45880, AT3G01350, AT1G77530, AT3G03440, AT5G40750, AT1G35890, AT5G54569, AT3G21960, AT3G23910, AT4G05240, AT3G50695, EXT3, ACX6, AT3G13770, AT3G04920, SDG38, NHD2, AT5G06400, AT3G21805, AT1G30290, AT1G49900, AT1G03200, GER1, AT5G11010,
AT2G46160, ARL, PMT2, AT3G01710, NRAMP5, AT2G43990, MEE31, AT5G03870, AT5G45960, AT2G13350, AT1G20730, AT1G13755, AT1G52320, AT1G64405, CBP60G, AT1G06980, SHOT1, AT5G26617, AT4G14060, KCS17, CYP71B24, AT3G51340, AT1G67890, AT5G07152, TLP7,
AT4G36130, AT3G09060, AT5G03880, AT1G70949, AT5G02540, AT5G10580, AT2G37320, AT3G53390, OFP12, AT5G48465, AT1G20460, PDCB4, AT3G19615, AT5G46595, AT2G40110, IAA14, PMEPCRA, TTN1, AT2G44995, SNL6, AT4G28450, AT5G02435, AT5G08315, EMB93, AT1G44770,
AT5G66500, AT3G61390, NIP2, AT5G44040, GH3.3, AT5G50880, AT5G26090, AT1G65920, scpl29, AT2G32788, TPR10, ACO2, AT4G27980, UBC27, AT5G04885, AT5G12060, AT2G32520, PRA1.A3, AT4G12280, AT5G43830, SmD3, AT2G30930, AT5G63630, AT2G33140, STP1,
AT1G62010, WRKY48, AT5G55131, AT5G60750, AT4G39600, BOR5, AT2G28130, AT5G37280, WIP2, AT3G50880, AT1G74440, AT5G42370, OPT4, ERD14, AT1G74770, MSS3, AT4G19645, AT3G61763, NAMT1, AT3G16530, AT1G76120, MAPR3, AT4G39050, PDK1, AT4G39060,
ARF1, NLP1, AT2G22270, OPS, AT4G28670, AT1G67860, AT2G44250, PGAZAT, AT2G05580, SHA1, AT4G33970, EMB2654, AT1G47885, CIPK5, AT4G16830, ABCB28, CYP709B3, HD2C, FLN2, AT1G23890, AT2G42300, ADF8, AT4G03600, PI-4KBETA2, CKI1,
AT4G32272, PFK4, AT1G69130, AT1G07160, UNE9, AT4G11355, XBAT33, YUC6, NVL, AT5G05820, CYP71A19, ELF4-L3, MEE9, AT3G20530, TLP8, AT1G32600, AT5G49380, AT2G33006, AT4G39240, AT1G35150, ATMAP65-6, ELF9, AT5G54100, CYP88A3, AT1G51610,
AT1G04425, AT5G49840, AT1G70750, AT4G14290, AT1G54920, AT5G21070, AT2G41830, CDA1, APK1A, AT5G66780, ENODL9, AT3G15720, PRSL1, TET10, PTB1, TI1, AT3G23040, AT1G67365, CDC6, AT2G36300, AT1G75510, EIF4B2, AT2G43890, HAI2, DXPS1,
AT4G27415, AT1G53345, AT3G62790, PD1, UGT76E12, AT3G45673, AT1G30814, CYP71A22, AT4G18425, HCA2, AT3G45220, CRR3, DL1B, DAN1, IAA6, AT1G64360, SCPL45, AT1G76240, RLP20, SYN2, AT1G48190, AT5G59470, AT5G64730, AT5G60240, AT5G18490,
NOXY2, AT5G26160, GH3.4, AT4G18860, AT5G03100, AT1G02770, AT3G59440, AT4G11876, CER3, SHM4, PMM, AT1G11915, THAS1, AT3G03272, AT4G13918, AT5G37010, AT5G27300, AT3G62850, IRX14, AT2G46190, AT3G07660, FAS2, AT5G46060, AT1G17150, AT1G11620,
AT5G01380, DAW1, AT3G51930, AT2G30830, RTNLB3, AT5G26070, OEP37, AGL29, AT2G24130, AT1G51370, EDA2, AT1G34150, AT5G39000, AT5G05598, AT3G49305, HAP2, AT5G03360, AT5G39960, PCR2, AT2G16880, AT3G62190, AT4G28000, RLT2, AT4G00893, AT4G13070,
OPT1, AT1G47900, AT1G02620, AT5G47920, UVR8, AHA10, SRF3, PHT1;4, AT1G07560, AT2G17140, AT1G66080, AT3G51150, AT3G48420, IRX14-L, DL1, AT1G53025, AT4G26170, AT3G03940, FD, WLIM1, ELO3, AT2G43795, PS1, AT5G18330, AT5G26100,
DDB1B, AT1G06360, YAB5, AT3G27110, AT2G20790, AT1G55220, AT3G13880, AKR4C10, GRF7, RPT6A, AT3G52900, AT4G16790, SWEET3, AT3G28310, AT1G33850, AT2G40520, ARLA1C, AT5G08460, AT5G59460, AT1G26270, AT3G28660, AT3G23360, AT4G04340, CNX5, AT3G14340,
YLMG1-2, AT1G07175, FRS4, AT4G22650, AT3G60660, AGP1, AT2G32415, DEG3, EIN4, AT2G30100, AT5G56260, AFB2, AT1G70505, AT5G37210, TIFY10B, AT4G26830, AT1G05920, CYP96A10, AT3G60320, AT4G37710, sks17, EMB3006, AT1G15730, AT1G22470, AT1G03280,
AT3G16600, TFL2, AT4G33940, PKT4, AT1G75920, AT1G25320, BT4, AT1G32225, AT5G48470, AT5G01120, AT2G27290, AT1G06480, BHLH32, COBL6, AT1G02600, TKL, AT4G13490, AT5G24460, AT3G21710, WRKY25, AT5G23480, AT1G53530, RPA32B, AT3G52470, AT3G50390,
AT2G45780, AT3G52561, AT3G52800, CRF2, CDC20.3, AT3G17090, AT5G20220, SD1-29, AT5G04238, AT1G30690, AT5G60070, AT2G32487, AT1G79090, AT2G31425, AT5G02730, FLS4, AT4G24265, TYRDC, STN8, FACE2, ACR6, FU, AT1G01880, AGP16, AT1G77060,
GC4, AT2G15292, AT3G62988, AT1G34630, AT1G26720, AT3G19610, AT2G37362, NRP2, AT3G12410, SUMO1, AT1G18050, MYB115, CDT1B, TL29, GolS2, PHT4;1, AT3G06700, AT4G29780, AT2G16990, DREB2C, VHP2;2, AT4G00700, NAC080, AT3G14520, ESP,
GR1, WRKY62, AT4G26670, AT1G18560, AT1G11684, AT5G56480, AT1G69330, AHL22, AT4G09780, AT2G01610, AT2G24480, AT5G23400, MPK2, CTEXP, GPAT7, ENGase85B, CSLD4, NPSN12, AT3G57600, bZIP44, AT1G71250, NUDX15, AT3G27970, SCRM2, OPT6,
XRCC2, AT5G06790, LTA3, AT1G02610, BARS1, AT3G52302, AT4G29590, FAH1, AT2G29679, AT1G04320, AT5G23700, ROPGEF1, ATCHX5, GGT1, ATLP-1, AT5G44470, BAP2, GATA7, CIPK13, AT1G04171, AT3G60420, EMB2753, AT5G61470, AT2G14692, HERK1,
AT1G14340, AT1G11920, GAMMA CA3, SCO1, GTE2, AT5G43570, AT3G10350, AT1G64760, RS31, QWRF6, TPR9, PUM16, AT1G52130, AT5G19670, AT5G65820, AT1G04684, AT4G32930, HSFB3, BARD1, MORF9, SIS, AT5G01910, AT3G58470, AT1G22651, GL2,
NHL2, NAC004, AT2G20110, TMKL1, AT1G68526, AT5G28040, AT2G47640, ASIL2, AT1G19835, AT3G61560, AT3G45670, AGP21, RL3, LCR23, P4H2, AT1G05140, CSLB04, APX5, AGP9, EXO70H3, RR12, ELIP1, AT1G15740, AT1G15840, AT5G65609,
PTAC15, PRP4, AT3G15290, AT2G02026, AT5G23027, AT1G78915, TUB7, KUP11, AT1G51820, AT2G24960, LINC1, AT1G06250, AT1G61100, RR19, AT5G55780, AT1G25510, AT1G09160, HFR1, PAP24, AT1G69570, AT3G24230, AT2G33255, RKD3, PS2, AT1G07170,
AAC1, AT3G19184, AT4G36245, AGP18, AT4G39200, PEPR1, PHB3, AT1G16510, EXL4, CDPK1, AT3G45210, KAPP, AAC2, AT2G45685, LSH2, AT1G17230, WAVH2, ATSAC1B, RABA4a, LrgB, MAPKKK14, ETC2, AT5G57640, MIR849, AT4G12870,
AT3G06680, AT1G16180, AT1G66290, AT3G55430, LBD11, AT4G36230, ATWHY2, AT1G35220, CYP710A1, AT4G15700, DUF8, NAS3, AT4G23635, HSFA1E, AT1G77660, AT1G02300, AT1G75650, AT4G19360, SE, AT1G52910, GEA6, AT5G62550, AT4G36648, AT3G06530, AT3G50560,
AT1G72840, PTR4, AT4G04925, AT4G01865, AT1G76020, AT5G46970, AT1G52390, AT2G30000, AGL83, BZO2H1, ICK1, AT3G18460, CIP8, FLP, IMS1, RBL2, AT5G49600, AT3G46810, HMA1, NTMC2T4, AT3G10030, emb2394, AT3G09800, BXL1, AT3G59290,
UBC22, AT4G01130, AT1G53600, AT1G06960, AT3G18640, AT4G21660, XRI1, AT2G47780, SIP4, AT5G52150, NUDT18, AT2G29452, ROPGEF6, AT1G67590, ACLA-2, MAD2, AT1G54440, TET7, AT4G28260, AT3G01060, CRK31, PnsB5, CYCA1;1, AT1G20060, AT5G65166,
MIR163, AT2G15170, BAG5, AT2G37140, CML38, AT1G73350, NAC6, MYB29, CKA2, GTE8, AT5G50370, AT5G51630, AT4G39810, AT4G18335, AT5G61450, ACR3, UGT84B1, ATSPS4F, AT1G20920, AT3G21351, GSTU5, AT5G18940, WAG1, AT4G36150, AT5G66430,
AT4G23420, AT2G41810, AT1G48830, AT4G39230, RTFL10, GLR3.4, HIK, SDH1-2, AT5G06730, AT5G03330, EXO84B, AT3G54830, AT5G55855, AT2G02630, CIPK21, AT1G48040, AT5G14480, AT1G02330, AT1G52810, AT2G27090, AT3G02650, AT5G46390, AT3G58480, AT1G15590, AT3G01513,
NIT3, AT3G05152, COR47, AT2G26860, AT3G05990, HEC3, AT5G60700, AT1G64583, AT3G48060, AT1G03240, IKU2, AT3G07400, AT1G14260, TOPP1, NUDT8, AT3G55646, AZG1, AT4G21903, GASA5, AT2G30320, AT2G29780, ABCB1, AT1G63340, AT4G11550, CCR2,
AT2G17695, EDA18, GC2, AT1G01270, CYCB1;1, ENODL14, MT2A, AT3G54750, MCA1, ZPR1, DOF4.5, PDX1.2, AT1G61920, BGL2, BCA5, AT4G03010, AT5G53720, AT3G44170, AT1G05785, WRKY4, APEM9, AT3G63020, ELI3-2, RALFL5, BNQ3,
AT4G05310, AT1G09310, AT4G19150, AT1G79480, AT3G20150, AT1G68340, DEG10, TADA, AT3G01620, ARO1, AT3G06760, AT4G02110, ATG8B, AT5G56310, LCR26, KCS15, CDS1, GLX1, AT3G19780, AGD6, UBP16, AT5G01542, SS2, PHO2, AT1G30350,
AT2G24470, GSTF12, UGT78D2, EDS5, AT5G66770, CcdA, ADF1, AT1G80280, AT3G44700, XBAT31, KLCR1, AT4G02760, BGAL11, PYL11, ARI8, AT5G41110, APA1, AT2G16270, SDHAF2, RBCS1A, AT1G49180, AT3G49150, AT3G17340, AT2G38160, AT3G04050,
AT4G01810, AT2G37050, AT3G10035, AT4G05091, BRX-LIKE3, AT1G51823, AGL97, AT5G50740, ARF18, ftsh10, 3xHMG-box2, XBAT35, AT3G53990, BSK3, AT4G01860, AT1G67540, RRS1, UGT73B2, BGLU31, SBP3, ROPGEF14, AT5G45650, RBP47C', AT1G09260, AT2G43871,
AT5G46960, sks8, AT5G11600, AT1G64190, AT5G56975, NTMC2T5.1, AT3G13898, AT1G47497, NdhO, AT3G02250, LOX6, AT5G16110, AT4G32750, AT2G16760, BRG3, AT3G25870, AT3G21940, XTH26, SDR5, AT1G61660, AT5G61190, AT5G02720, AT1G07480, GSTF11, MIR165b,
ROT4, AT5G59055, AT3G28480, AT3G17460, AT1G51405, AT2G36680, AOC1, AT5G18661, AT4G11040, AIR9, AT2G02498, AT5G14450, AT2G05920, AT1G11380, AT3G61700, AT1G75580, AT5G32450, XTH12, AT4G29260, AT1G05770, AT3G49142, AT1G64470, AT5G63150, AT4G02655, AT4G36520,
AT1G80930, AT3G26990, BCA4, PUP18, AT1G30860, AT5G64540, UBQ14, AT2G42485, SBH2, CYP71A18, STOP1, ILL1, GIF2, AT3G52700, AT2G36240, AT4G10500, HAM2, AT2G43690, AT3G10260, AT5G64690, PME5, SUMM2, AT4G26490, AT3G48710, ATOZI1,
PLT1, AT5G03700, AT5G44060, AT5G59616, ARF10, AT2G46375, AT5G67390, ZCW7, AT5G65580, AT1G14820, CLE3, AT1G23710, AT3G60180, UMAMIT8, MYB77, AT3G04525, AT3G26460, AT5G46900, BLI, AT5G23840, TRP1, AT5G38570, QRT3, AT3G26115, AT2G17540,
AT5G55450, HXK2, PSK4, DAR7, AGL93, CYP71A24, ALY1, AT5G57950, VAP27-1, AT1G50000, AT4G29950, AT1G78865, LBD24, AT4G38070, AT1G24360, HVA22F, HMGA, CRK39, VDAC3, AT3G56350, RbcX1, TBL20, IREG2, AT5G57480, EGY2,
WRKY55, AT5G48240, CINV2, GF14 PHI, AT3G45420, ER, Tudor1, GH9B13, LEA14, AT4G22560, AUF1, AT4G03100, RLP33, AT1G05780, AT1G78410, AT2G46787, URE, MSH7, AT1G12000, GBF2, GGPS4, AT1G76290, AT5G42200, ARF8, AT4G01290,
DPA, AT4G29103, AT5G54880, AT1G27850, AT5G36930, Fes1A, PAP17, AT1G30300, MAP2A, AT1G70480, TUB6, AT3G61260, AT1G76670, AT2G41410, AT1G33925, AT4G10650, SBH1, ACD1, AT5G39940, FUT10, AT1G65050, AT4G23820, AT1G77330, AT1G10980, AT2G21720,
AT2G40630, AT1G07885, PGM2, AT2G23270, HVA22J, AT2G39630, AT1G06475, AT1G05660, AT2G45620, AT1G29240, AT5G43310, SRG1, AT1G61105, MK, AT1G27580, ERS2, AT3G58830, AT1G31840, TRM7, AUX1, CM2, RECQL2, AT3G17430, OBE1, AT3G14430,
SKIP1, AT4G17480, AT1G55365, AT4G29960, AT4G39040, AT5G58400, ATCHR12, GEX3, PAP28, ERCC1, AT1G13840, AT5G22530, OZF1, AT5G37290, MLS, PHR1, AT1G50570, AT4G12290, AT1G14250, AT3G02610, PIP3, AT1G05440, CRF6, PSAD-2, VAMP721,
MYB25, EXPA10, AT3G13277, AT3G09340, AT1G04380, VOZ1, AT3G22968, MCM4, BTI3, CDKB2;2, P1R1, MC4, FH6, BBX13, MIR394b, CNBT1, AT1G35610, AT5G62140, AT3G62710, FAB1D, RIN4, AT1G22730, AT5G15940, AT5G63145, AT5G17073,
ERO2, TT10, MAMI, AT4G17840, BSK6, APC2, AT5G56120, AT3G27540, RALFL18, AT3G17626, AT2G33250, RKL1, SDG2, RLP7, AT4G28430, AT4G32860, ANNAT8, AT5G41140, NRT2.2, AT4G25300, PTR5, AT3G51390, AT3G60897, ACA7, AT2G33010,
CAM6, AT2G16594, AT3G13226, MIR774a, AT4G16745, ERD10, TRM26, AT1G77250, AT2G40720, MYB3R-5, AT1G10530, AT1G48180, AT3G03405, AT1G61550, ATSERAT3;1, AT5G13340, G3Pp3, AT5G48360, AGP4, AT4G16765, ERL1, CYCB2;4, AT3G62080, MIR394a, AT1G17310,
AT4G14230, AT1G48440, AT3G43829, AT1G61475, AT2G19350, CPN60B, NIP5;1, AT3G22160, MIPS1, AT5G03970, AT1G64430, AT4G27700, AT3G63040, AT2G42365, AT2G36792, ALG10, AT4G34960, AT2G19090, AT4G10270, AT1G22403, AT1G19490, AT5G38490, AT3G47020, AT1G23410, RR3,
AT2G44280, AT3G27360, PLE, SYP112, AT4G34500, HON5, AT5G24352, PUB38, AT4G28020, AT4G28100, AT5G48900, AT3G45110, AT2G46600, AT5G62350, MLP328, DSI-1VOC, EMB2794, LTI65, 5PTase12, LOB, PDF2.5, WRKY47, PP2-B14, AT1G74060, RUG3,
AT4G21895, AT5G67200, AT1G63520, FBH2, SDH2-1, SIP2, MDAR1, AT1G76910, AT3G04700, AT2G04495, SKIP2, UMAMIT43-psi, AT2G17110, AT3G49840, AT5G24570, AT1G13130, PP2A-1, AT5G65900, AT1G51860, SAM1, AT1G11370, AT5G64401, AT5G49665, ACS10, AT5G07910,
AT2G01913, BIA1, BAM1, BCAT7, AT4G26540, AT3G05180, AT3G61770, DUO3, ROD1, EMB1075, AT3G59052, AT3G45410, PEPC1, AT2G45600, AT5G51900, GSA1, AT4G08874, CRR21, AT2G43560, KEA3, AT5G50290, AT1G51480, DEL3, AT5G11760, AT5G18380,
AT1G73430, AT3G14431, SK13, AT1G02380, VHA-E3, DGL1, AT4G02000, VAB1, AT5G44680, NET2B, AT3G14760, AT5G38310, DOF6, IRX9-L, LRB1, AT2G46662, AT4G10680, AT2G31945, AT2G44340, AT4G04320, WRKY21, AT3G20920, LBD37, NRPB8A, WRKY11,
BUBR1, AT4G38200, CCB4, TEL1, AT2G25890, AT4G21323, G2484-1, MYB3R-3, XW6, BEL10, AT2G30650, SRO4, AT5G24130, AT4G26380, AT5G41900, RPL5B, UBP10, ENODL16, UBC32, XTH9, CYP94B2, AT3G01230, AT2G37470, AT4G03370, AT4G15450,
AT5G66985, AT1G20110, AT5G10880, AT2G44230, AT1G74580, AT5G60060, UXS4, AT1G20880, TBL4, SOS2, AT5G54062, PA200, GBF3, AT1G70340, LYM3, AT5G51055, AT1G22767, AT3G61826, AT5G66390, AT4G14320, AT1G53633, AT4G39753, AT5G16990, CAK4, AT5G26146,
AT5G53144, AT5G53050, AT1G67530, AT5G40250, UBC31, CYCB2;3, AT3G27884, OFP2, AT3G17020, ABCB17, AT2G42320, AT5G48460, AT2G10950, AT2G01020, Hsp70-2, IAA1, AT1G79720, EXPB3, AT5G50335, HCF107, SNL4, UGE1, AT5G59613, AT3G15890, AT5G65610,
AT5G44600, TCP9, DEAR3, AT1G02305, GTE7, SDH2-2, SWEET12, AT5G51180, ROPGEF2, NAC028, AT4G12115, AT4G37445, AT2G31420, AT5G13845, AT3G28640, AT1G67238, SNRK2.2, AT3G16310, ROPGEF3
